SHPRH
Homo sapiens, Enrichr library Enrichr Submissions TF-Gene Coocurrence

Set type: genes that most often occur with a transcription factor in gene lists submitted by users
Resource: http://amp.pharm.mssm.edu/Enrichr

Genes (299):
ACAP2, ADD3, AFF4, AHCTF1, AHNAK, AKAP11, AKAP13, AKAP9, ALMS1, ANK3, ANKRD12, ANKRD17, APC, ARFGEF1, ARHGAP12, ARHGAP5, ARID1B, ARID2, ARID4A, ARID4B, ARID5B, ARRDC3, ASCC3, ASH1L, ASXL2,
ATAD2B, ATF2, ATF7IP, ATG2B, ATM, ATP13A3, ATP2B1, ATR, ATRX, AURKB, BAZ2B, BBX, BCLAF1, BDP1, BIRC6, BMPR2, BOD1L1, BPTF, BRWD1, BRWD3, BTAF1, CASP8AP2, CCDC88A, CCNT2, CDK6,
CELSR1, CEP170, CEP290, CEP350, CHD1, CHD2, CHD6, CHD7, CHD9, CLASP1, CLASP2, CLOCK, CNOT1, CNOT6L, COLEC11, CREB1, CREBRF, CSPP1, CTDSP2, DDR2, DENND4A, DENND4C, DHX36, DICER1, DMD,
DMTF1, DMXL1, DPYSL2, DST, EDEM3, EEA1, EGR1, EP300, EPRS1, ERBIN, FAR1, FCHO2, FEM1C, FLNB, FNDC3A, FNIP1, FRYL, GCC2, GOLGA4, GOLGB1, GPI, HECTD1, HELZ, HERC1, HLTF,
HNRNPU, HOOK1, HOOK2, HOOK3, HUWE1, HYCC2, IL6ST, INO80D, IREB2, ITPR2, JMJD1C, JMY, KAT6A, KAT6B, KDM5A, KIDINS220, KLF12, KLHL24, KMT2A, KMT2C, KMT2E, LATS1, LCOR, LNPEP, LPP,
LRIG1, LRP6, LUC7L3, LYST, MACF1, MAN1A2, MAP4K3, MATR3, MBNL1, MBTD1, MDN1, MED13, MED13L, MED23, MGA, MIB1, MKLN1, MORC3, MYCBP2, MYO9A, MYSM1, N4BP2, NBEA, NBEAL1, NCOA2,
NCOA3, NCOR1, NEK1, NF1, NFAT5, NIPBL, NKTR, NLRP6, NPAT, NR3C1, NRIP1, NSD1, OGT, OSBPL8, OTUD4, OXR1, PANK3, PAPOLG, PBRM1, PCM1, PCMTD1, PDPK1, PDS5A, PDS5B, PGAP1,
PHC3, PHF20L1, PHF3, PHIP, PIGU, PIK3C2A, PIK3R1, PIKFYVE, PNISR, POLR1B, PPIP5K2, PPP1R12A, PRKCSH, PRKDC, PRP4K, PRRC2C, PSD3, PTBP2, PTPN4, PUM2, PXDN, QSER1, RAD50, RALGAPA1, RANBP2,
RAPGEF6, RASA1, RASA2, RB1CC1, RBM26, RBM39, RC3H1, REV3L, RFX3, RFX7, RICTOR, RIF1, ROCK1, ROCK2, RREB1, RSF1, SACS, SBF2, SBNO1, SCAF11, SENP6, SENP7, SETD2, SETX, SF3B1,
SKIC3, SKIL, SLC39A10, SLC4A7, SMARCA5, SMARCAD1, SMC3, SMC4, SMC5, SMCHD1, SMG1, SNX13, SON, SOS1, SRCAP, STAG1, STAG2, STXBP5, SYNE1, SYNE2, TAOK1, TASOR2, TBL1XR1, TCF12, TCF4,
TET1, TET2, THOC2, TIA1, TMEM106B, TNIK, TNPO1, TNRC6A, TNRC6B, TOP2B, TPR, TRAF3, TRIM33, TRIO, TRIP11, TRIP12, TRPM7, TTBK2, TTC14, TTC3, TUT4, UBE3A, UBN2, UBR1, UBR3,
UBR5, UBXN7, USP34, USP9X, UTRN, VPS13A, VPS13B, VPS13C, VPS13D, WDFY3, WNK1, XPO1, XRN1, ZBTB20, ZBTB41, ZBTB44, ZEB1, ZFC3H1, ZFYVE16, ZMYM2, ZMYM4, ZNF148, ZNF292, ZNF638
